GO term: termination of RNA polymerase II transcription, poly(A)-coupled
Species: Caenorhabditis elegans
Database: Gene Ontology annotations
Description: An RNA polymerase II transcription termination process in which cleavage and polyadenylylation of the mRNA 3' end are coupled to transcription termination.
Identifier: GO:0030846
Parent terms: is a termination of RNA polymerase II transcription
Aspect: biological process
Evidence codes: IBA biological aspect of ancestor

Genes annotated directly (1):
- pcf-11 (CID domain-containing protein;Polyadenylation and cleavage factor homolog 11): involved in, IBA
